VPS13B (Homo sapiens): relations recorded in MSigDB transcription factor motif sets

VPS13B has its expression controlled by ELK1; FOXJ1; FOXO4; GABPA; GABPB2; NF1; NRF1; PAX4; POU3F2; SP1; SRY; ZIC2; ZNF384.